Organism: Homo sapiens
Source: Harmonizome dataset GO Molecular Function Annotations
Set type: molecular function
Association: gene-molecular function associations from curated gene annotations
Measurement: association by literature curation

Genes (153):
SQLE CYP2U1 P3H3 PAH FADS1 MTRR CYP51A1 P3H1 CYP1A2 HIF1AN CYP2C19 PLOD2 PLOD1 CYP39A1 OGFOD1 P3H2 KDM2B RIOX1 CYP2C9 ASPH CYP2C8 FMO4 CYP2A7 KMO AKR1C1
CYP26A1 OGFOD3 CYP3A5 CYP2W1 PTGS2 OGFOD2 FMO1 KDM5D SCD CYP27B1 KDM2A TYRP1 P4HA3 FADS3 PDILT CYP3A4 CYP4A22 COQ6 JMJD6 CYP4X1 CYP11A1 PCBD2 ALKBH1 TYW5 FMO5
HMOX2 CYP4V2 ALKBH6 KDM5B KDM8 ALKBH4 DOHH PAM POR P4HB CYP4F12 ALKBH5 ALKBH3 CYP4A11 MOXD1 PTGIS DEGS1 TH SC5D CYP17A1 CYP2E1 NOS2 CYP2D6 CYP21A2 MSMO1
CYP2A13 CYP4F2 NOS1 TPH1 EGLN3 CYP4B1 HMOX1 AGMO CYP11B1 CYP19A1 FTO EGLN2 CYP20A1 PLOD3 PCBD1 KDM4A CYP4Z1 BBOX1 P4HA2 KDM5C NOS3 CYP4F8 CYP27C1 FMO3 CYP1A1
ALKBH8 CYP4F3 TET1 PHF8 TPH2 TET2 CYP7A1 CYP3A7 ALKBH2 CYP46A1 CYP2F1 SCD5 MICAL3 CYP2S1 P4HTM DEGS2 CYP4F11 CYP3A43 CYP2J2 FADS2 TYR CYP8B1 KDM7A TET3 TMLHE
P4HA1 CYP2R1 CYP24A1 CYP7B1 FMO2 CH25H AKR1C2 NLRP11 CYP11B2 AKR1C3 MICAL1 PHYH CYP26B1 NDOR1 CYP4F22 CYP1B1 MICAL2 TBXAS1 CYP2A6 PTGS1 KDM5A CYP2C18 EGLN1 CYP27A1 PDIA2
DBH CYP26C1 CYP2B6

Set: oxidoreductase activity, acting on paired donors, with incorporation or reduction of molecular oxygen
Catalysis of an oxidation-reduction (redox) reaction in which hydrogen or electrons are transferred from each of two donors, and molecular oxygen is reduced or incorporated into a donor. (Gene Ontology, GO_0016705)
Link: http://amigo.geneontology.org/amigo/term/GO:0016705
